Organism: Homo sapiens
Source: ChEA3 tissue library, adipose
Content: genes co-expressed with the factor in samples of this tissue

Co-expressed genes (300):
AXIN1, FZR1, ZNF282, ZBTB17, SGTA, CSNK1G2, SCRIB, SCYL1, NELFB, TBL3, CORO1B, RABL6, NDOR1, RBM10, DDX54, DHX37, RABEP2, DHX34, PFKL, CTDP1, TRIM28, E4F1, FAAP100, RNF40, ARHGEF18,
LRWD1, KRABD3, LRRC45, PPAN, FBF1, STRN4, POLRMT, DVL1, DUS3L, NOC4L, IRF2BP1, ZNF598, HSPBP1, KATNB1, CTB-50L17.10, KLHL17, DGCR2, FKRP, PHRF1, CACTIN, TRMT61A, TCF3, SBF1, GALK1, TRMT2A,
CAPN15, ATAD3A, DAPK3, PANK4, RAVER1, UBE2J2, SNAPC4, DNAJC5, ATP13A2, CEP131, SIRT6, PUF60, INTS1, GNA11, ZNF446, FARSA, MBD3, MYBBP1A, PPP1R26, PPP6R1, THOP1, INTS11, OGFR, AP2A1, ZNF787,
RANGAP1, MAP3K10, LMF2, EIF4G1, DNAAF5, ATAD3B, TAB1, ATP13A1, COPE, HGS, PLCB3, RNF126, RHBDD3, ABHD16B, U2AF2, CTBP1, RNH1, TMEM250, INPPL1, CAPN10, RPUSD1, CIAO3, FLII, MLLT1, POLD1,
CHMP1A, EVI5L, PPP1R37, ZNF628, NACC1, GAK, BTBD2, YIPF2, GPSM1, GATAD2A, SGSM3, BCAR1, PRKAR1B, GTF2F1, ARFRP1, NECTIN2, AP3D1, ZFPM1, SHB, KCTD5, LEMD2, ZNF668, SH3GL1, LRFN4, SLC75A1,
ARHGAP39, CCDC22, NOL6, CANT1, NCLN, MED26, LSM14B, CPTP, MIB2, LONP1, DHX30, ZGPAT, KEAP1, ZNRD2, RTKN, SSBP4, TRABD, TRIM11, PTBP1, NOC2L, ZNF579, TIGD5, PIAS4, ZNF408, GNB2,
ESS2, MPG, PIGQ, TMEM161A, TSSC4, ENTR1, UPF1, ENTPD6, OSBPL5, DAZAP1, SPATA2L, MEX3D, TRAF7, NTMT1, PRMT1, IRAK1, CEP170B, EPN1, STK11, TSC22D4, ARFGAP1, RPS6KA4, TOM1, MOGS, MEN1,
TMEM115, GPS1, VAV2, SPINDOC, PTDSS2, RAB11FIP3, ZNF768, APBA3, ADAT3, RRBP1, RBM42, HOMER3, C1orf159, NR1H2, TEKTIP1, ZBTB47, PUSL1, KIAA2013, HMG20B, ADCK5, PGLS, GTF3C1, MAP2K2, ELL, UBXN6,
TSEN34, PRR22, AJM1, ELK1, PPP4C, WDR5, SH3BP5L, RHOT2, LMAN2, CCDC102A, BOP1, PPP2R1A, NECAB3, MBOAT7, RBCK1, ARHGDIA, PGAP6, DOHH, TELO2, SCAF1, TUBGCP2, RAB40C, PRXL2B, ZC3H7B, VARS1,
RFNG, SCAP, WDR4, CBX4, CENPB, RFX1, DBN1, MRM1, LRRC41, HAGHL, ASL, IKBKG, ZC3H3, MGAT4B, RANBP3, NTHL1, REEP4, PRKCSH, SZRD1, SELENOO, RIC8A, MED24, GNB1L, YJU2, ABL1,
CAPN1, ACOX3, ZMYND19, SLC38A10, B3GAT3, ALG12, CLCN7, SMPD4, ARMC6, MUS81, KHSRP, DEAF1, ZNF837, FAM53A, AP5Z1, SEPTIN9, LRSAM1, DDA1, TTLL12, B4GALT3, SAMD1, ATG4B, ST6GALNAC4, NCAPH2, PPP1R3F,
MLST8, SYDE1, TRMT1, ALDH16A1, UBE2M, JOSD2, PPP5C, CAVIN3, DVL2, RUVBL2, CTU1, TOP3B, RUSF1, SCAMP4, ABHD17A, SF3A2, IMPDH1, CLIP2, LRP10, DCAF15, PES1, NELFA, ZFPL1, CHLSN, FBXW5

Transcription factor: GMEB2 (glucocorticoid modulatory element binding protein 2)
